ZNF786 (zinc finger protein 786)
Homo sapiens, ChEA3, Enrichr query co-occurrence library

Content: the 300 genes that most often appear with the factor in gene lists submitted for enrichment analysis

Co-occurring genes (293):
EGR1, USP49, PNPT1, NCOA3, HSD17B7P2, BHLHE40, SSTR2, ZNF652, ZNF223, XRCC2, DDIT4, PKN1, NUBPL, ALPP, N4BP2, HNRNPU, HOOK2, ZNF14, ID3, FKBP14, IRF1, ZNF430, ZNF682, ZNF486, BLZF1,
ZNF69, FOS, MAGT1, GJD3, HID1, STRIP2, ADM, IL18, CREB1, ZNF549, GDF15, CTDSP2, DDX51, IL17RD, POLR1B, LRIG1, XTBD1, FEM1C, CXCL10, ZNF738, DUSP19, CCDC125, TMEM267, DTWD2, MCM8,
BCL6, ZNF394, EXO5, MIGA1, SLC25A51, YRDC, BIRC3, ERAP2, GALNT3, EID2B, CHRNA5, PPA2, ABCB1, EIF2AK4, LMOD3, AHR, ZNF398, CDAN1, BCL3, MRTFA, CELSR1, FMC1, SNAPC1, HAUS2, TRAF3,
JUN, CCN2, MELTF, TMEM17, GNPDA1, DUSP12, IFIT3, FZD9, TCAF1, SERPINB8, DDR2, CCBE1, HACD4, MCMDC2, EPRS1, SEMA3E, TMEM106A, ITM2C, RPL7L1, PDE4C, CDKN1A, TXNIP, FKTN, CRCP, INIP,
CHD6, ID2, KLF6, ZFP36L2, PLPPR3, IL10, LEP, ZNF669, CXXC5, POPDC1, LRRC37BP1, DAPP1, MBD4, SGK1, DUSP6, HHAT, STAT1, PXDN, ICAM1, AURKB, CXCR4, CMKLR2, OCIAD1, ZNF48, ID1,
EVI5, KLF2, PRNP, CHST15, IRS2, RAX2, IRF2BPL, IFI6, SHCBP1, DPYSL2, CCL2, SRCAP, IFIT1, HOOK1, ZNF483, SLC7A5, GATD3, LRRFIP1, AIRE, JUNB, LILRB1, NIBAN1, ISG15, POLR1G, TNFSF14,
BTG2, DHRS3, CHEK2, DCLRE1C, ZMAT3, TNFRSF21, EFNA2, COLEC11, NDRG1, SLC16A12, ZNF425, MKNK2, PDPK1, SHROOM4, DUSP5, ZNF557, HECA, FOSB, ZFP36, SULT1A1, NLRP8, MLF2, BASP1, BAMBI, WDR74,
JUND, SQSTM1, PIP4K2B, HYPK, MAFB, GABPB1, ATF3, DDOST, ZC3H4, BCL11A, DNPEP, METTL21A, RHBDL2, ZNF212, CEBPB, DENR, CADPS2, GPT2, CSRNP1, SOX4, PRXL2A, SMIM29, PCDHB9, GADD45B, ABRAXAS1,
ADGRG1, ARL16, AGO2, IFIT2, RNF213, CEP19, RIGI, SLC4A4, XPNPEP3, TDRD1, SERTAD1, LDLR, TRIB1, PMAIP1, SLC71A3P, GBP2, SOCS2, TRIM13, CSF2RA, FSCN1, ISG20, NOTCH1, PRKCSH, HSPB1, SLC2A3,
COA8, TGFBI, FDFT1, SORL1, TDP1, ZFP36L1, CEBPD, FRAT2, FANCA, B3GNT2, LFNG, CFLAR, CDCA7, TGIF2, CPA4, ACTB, TENT5A, PARP9, LONP1, NEURL1, JARID2, FHL2, RGS2, EFNA1, KLF4,
IFITM2, HMOX1, BCOR, MYC, NFKBIZ, PCLAF, SPRY2, NPPC, NFIA, MARCKSL1, IFITM1, NFKBIA, HSPA1A, TINAGL1, PTGR2, SRRM2, ZNF746, STMN3, DHX15, ARHGEF2, CISD2, VSIG2, DLEC1, ST3GAL1, TUBA1A,
PPP1R10, PDCD4, NCOR2, SLC20A1, PLPP6, DHX8, PHLDA1, DOP1B, EHD1, MSRB1, COX19, PCDHB16, ARID3A, INSIG1, SAMD9L, TCAF2, TMEM158, TSC22D3
